BIOFLAVONOID
Homo sapiens, DGIdb

Targets (4):
- PIK3CB (phosphatidylinositol-4,5-bisphosphate 3-kinase catalytic subunit beta): NCI
- MBP (myelin basic protein): NCI
- CYP19A1 (cytochrome P450 family 19 subfamily A member 1): NCI
- CXCL8 (C-X-C motif chemokine ligand 8): NCI
